Organism: Drosophila melanogaster
Source: GTRD 18.06
Method: at least one ChIP-seq meta-cluster of the factor in the promoter, -1000 to +100 bp from the transcription start site

Bound genes (532):
shv Vha16-5 p24-1 CG13921 RpL29 Mpc1 raskol RpL11 SsRbeta RpS28b Boh2 CG11885 IFT57 CG12299 anox app Ggt-1 Chro Pka-C1 CG1635 CG33672 CG12106 RpL36 CG8249 CG6927
eas GstE13 CG14683 VhaAC39-1 Rtnl2 RpS8 CG10859 Cdk5 CG8915 CG3698 Su(var)2-HP2 betaCOP snoRNA:U49:66Da snoRNA:Psi28S-3327a CG11309 htk Mad ph-p HipHop Capr snoRNA:Or-aca5 CG5611 bol ninaG Fem-1
Regnase-1 Rcc1 CG32452 Cdk7 CG13692 CG44002 asRNA:CR44512 CG1792 Slik RapGAP1 CG3009 UGP Rox8 CG2875 Atf3 mRpL3 sowah dod Ggamma1 snoRNA:Or-CD11c c12.1 RpL4 RpS14b InR Pep
mld Ndf RasGAP1 Snx27 CG15528 CG9839 eIF1 CycB3 CG13192 MKP-4 CG16721 Rdh1 CG6686 RpL31 Nrg CG5757 Mvk oys CG30020 MrgBP mRpS23 Sik3 Uhg4 Isha apt
xit sp3 CG8320 sbm Rnp4F phtf CG1582 Nopp140 RpS16 Tsp5D CG42260 Hers ari-1 RpL23A lncRNA:CR31840 Tpst CenG1A CG30091 CG9577 RpL28 lncRNA:CR45668 CG13501 CG4230 Lon beta-Man
Pde11 CG8908 MFS10 Tsr1 PIG-F Fcp3C Men-b CG7110 snoRNA:Psi28S-2949 Tpt sw Naa20A PheRS-m lsn Ercc1 CG30466 Pxt TH1 fs(1)Yb CG7183 CG33169 Top1 dah Psa Mtl
CG8079 crm CG11398 Obp99b FBgn0028336 CG7987 CG8389 Sin3A yps scaRNA:MeU5-C46 fliI sds22 CG12391 CG7656 elav pigs brm org-1 SNRPG N fok CG5098 CG3618 D1 RpS3A
Acadvl Sgf29 Pym snoRNA:U49:66Db snoRNA:Or-CD8 Gmppa CG7744 Reph CG11095 Hmt4-20 Ndc1 heph PCNA RpS15Aa Hydr2 SdhB ArfGAP3 CG15891 Mkk4 snoRNA:Me28S-G2173 Hsp83 Mybbp1A CG8388 Rala PolZ2
Sfmbt CG14100 mEFTs bic CG13667 sut1 rogdi Nup35 Trxr1 CG3638 timeout alphaTub84D Tlk SkpA asRNA:CR45895 mRpL41 CG15514 Rip11 CG2017 Fsn SPoCk pug UQCR-14 Pvr Echs1
osp Syx17 l(1)G0320 Tango11 Br140 Dpit47 Rab27 jumu Dp eIF4G2 CG4440 CG32767 Vps53 CG10283 unc Top2 CG12081 CG3815 hng2 CG1677 CG3939 fray COX7C CG7943 RhoGAP71E
CG5439 snoRNA:Or-CD11b spdi Act5C lncRNA:CR44966 Dhpr Vha14-1 CG2924 POLDIP2 B52 Glo1 Gnpat HmgZ CG1636 CG7747 AdipoR asl Arl1 jigr1 Rae1 Sptz Incenp hng1 PNPase snoRNA:Me28S-A774a
CheA56a CG13631 Mnat9 CG7099 CG6689 CG13625 wapl CG10628 ND-B14.7 Nup154 yin NaCP60E CG5112 CG44774 Ttc7 Ubr1 Jasper CG15445 tun Ssl1 Graf FBgn0259700 CG2930 Taf1 CG3777
Pex11ab CkIalpha CG5886 CG34163 CG7988 betaTub56D cana Svip Pal1 CG12194 CG2701 Rpn8 polo csw Hrb87F CrebB toc CG14965 LSm3 Sec61beta RpL37-1 mkg-p Alg3 jp cuff
Lk6 CG14610 bin3 CG2656 CG11737 snoRNA:Psi28S-2444 CG8679 lva Usp30 RpL35A RluA-1 RpL9 krimp Tsp42El mRpL4 CAH3 RpL18 snoRNA:Me28S-A774b Ocrl Ns2 CG3104 THADA nanos CG34308 CG14545
Adss gro Syngr Phf7 RanBPM Sema2a FBgn0260441 CG12236 Pdrg1 CG31174 Remo prage Pop1 Cks30A grnd CG14200 Amph RpL32 bs CG2059 Dus2 Spindly Adk2 RpS21 Karybeta3
Trmt6 Setd3 CG1785 Nelf-E CG4586 LBR eIF2Bepsilon RpS10b CG42613 CG5885 stwl dnc ksh plu Gprk2 RpL14 slv Ptp4E Dus3 gce tty Kal1 tRNA:Trp-CCA-2-2 SMC2 Ent2
lncRNA:CR42794 CG4294 Flad1 eEF1gamma Boot Pfrx CG7694 mus81 asRNA:CR44367 lncRNA:CR44619 POSH nop5 Atg9 CG33170 Adsl FBgn0015393 CG7632 CG15160 CG9643 CG12818 TRAM l(2)k09022 lncRNA:CR43686 viaf snf
CG32100 RpL41 mir-3645 Mlc-c polybromo Gapdh2 svr CG13185 mir-9378 ewg Ptpmeg2 Ugalt Rab18 CG30122 mei-41 LTV1 CG9662 CG4598 CG10026 asRNA:CR44429 SLIRP2 CalpC MFS18 CG4199 cmet
eEF1alpha1 CG42353 Nf-YC RpS4 Nph Dhc36C CG1907 Ptpa snoRNA:Psi28S-1175a CG17646 BCAS2 qkr58E-2 Bruce CG11779 CG5986 Fhos tzn RpL22 CG11151 RpL24 eIF2alpha CG15208 CG2004 CG6051 vib
ND-ASHI Coq7 Ogdh CG14618 cue Neos CG2926 CG33111 CG31431 CBP CG18549 Pka-R1 CG14434 crq blw Spt20 Caf1-180 Toll-7 CG1142 CG5335 tkv l(3)73Ah eIF2Bbeta SLIRP1 lncRNA:roX1
CG12929 mthl1 Iswi RpL35 CG17574 qkr58E-1 CG15747 CG17652 mei-38 ben Nsf2 CG30484 RpS30 snoRNA:Me28S-G3255a CG8939 lncRNA:CR45650 Ing5 CG3704 CG7148 CG15892 Fbxl4 RpS18 CG31223 CG14073 sni
Nlp cpo AstA-R1 c12.2 Brf snoRNA:Or-CD11a CG46311

Factor: CG17186 (uncharacterized protein)
